# abnormal gallbladder size

Organism: Mus musculus
Source: Mouse Genome Informatics, Mammalian Phenotype annotations of single-gene genotypes

an anomaly in the size of the gall bladder compared to average, the organ that serves as a storage reservoir for bile

Genes whose perturbation gives this phenotype (1):
- Abcb4 (ATP-binding cassette, sub-family B member 4): Abcb4<tm1Bor>/Abcb4<tm1Bor> PMID:14752830

Further genes annotated to more specific terms (28):
Aim2, Asic3, Bicc1, Cand1, Cckar, Cftr, Itch, Klb, Lrrc17, Neurl4, Nr1h4, Plcb4, Rnf208, Rnf5, Shank1, Shh, Shisal1, Sik3, Slc10a1, Slc15a5, Sox17, Sox4, Sult1a1, Tent4a, Tmcc2,
Tprg1, Vti1b, Wwox

Identifier: MP:0020134
Parent terms: is a abnormal gallbladder morphology
Child terms with annotated genes: small gallbladder (3); enlarged gallbladder (25); abnormal gallbladder volume (1)
